Organism: Homo sapiens
Source: DisGeNET, all sources
Class: Disease or Syndrome

Score below 0.1, mostly text-mined (22):
- SHBG (sex hormone binding globulin)
- SELENBP1 (selenium binding protein 1)
- CCHCR1 (coiled-coil alpha-helical rod protein 1)
- AGT (angiotensinogen)
- ADD1 (adducin 1)
- B2M (beta-2-microglobulin)
- DBP (D-box binding PAR bZIP transcription factor)
- ACE (angiotensin I converting enzyme)
- SARDH (sarcosine dehydrogenase)
- ELN (elastin)
- LOXL2 (lysyl oxidase like 2)
- MMP1 (matrix metallopeptidase 1)
- MMP3 (matrix metallopeptidase 3)
- MMP9 (matrix metallopeptidase 9)
- OPRL1 (opioid related nociceptin receptor 1)
- OSBP (oxysterol binding protein)
- REN (renin)
- SDHB (succinate dehydrogenase complex iron sulfur subunit B)
- SORD (sorbitol dehydrogenase)
- TIMP3 (TIMP metallopeptidase inhibitor 3)
- TRIO (trio Rho guanine nucleotide exchange factor)
- SDS (serine dehydratase)

Disease: Isolated systolic hypertension
UMLS: C0745133
